# decreased susceptibility to endotoxin shock

Organism: Mus musculus
Source: Mouse Genome Informatics, Mammalian Phenotype annotations of single-gene genotypes

less than the expected early reaction of the microcirculation to endotoxins such as LPS, characterized by movement of fluid and leukocytes from the blood into extravascular tissues and often resulting in death

Genes whose perturbation gives this phenotype (77):
- Pla2r1 (phospholipase A2 receptor 1): Pla2r1<tm1Itoh>/Pla2r1<tm1Itoh> PMID:9407054
- Irak2 (interleukin-1 receptor-associated kinase 2): Irak2<tm1Aki>/Irak2<tm1Aki> PMID:18438411; Irak2<tm1Jth>/Irak2<tm1Jth> PMID:19224918
- Itgal (integrin alpha L): Itgal<tm1Mak>/Itgal<tm1Mak> PMID:12847222; Itgal<tm1Mak>/Itgal<+> PMID:12847222
- Tlr4 (toll-like receptor 4): Tlr4<tm1Aki>/Tlr4<tm1Aki> PMID:10549626; Tlr4<tm1.1Djh>/Tlr4<tm1.1Djh> PMID:19786028
- Ly96 (lymphocyte antigen 96): Ly96<tm1Kmiy>/Ly96<tm1Kmiy> PMID:12055629
- Stat1 (signal transducer and activator of transcription 1): Stat1<tm1Dlv>/Stat1<tm1Dlv> PMID:14670297; Stat1<tm1Tdec>/Stat1<tm1Tdec> PMID:14670297; Stat1<tm2.1Uvin>/Stat1<tm2.1Uvin> PMID:24413774
- Mrs2 (MRS2 magnesium transporter): Mrs2<em1Muma>/Mrs2<em1Muma> PMID:33035451
- Nlrp3 (NLR family, pyrin domain containing 3): Nlrp3<tm1Vmd>/Nlrp3<tm1Vmd> PMID:16407890; Nlrp3<tm1Flv>/Nlrp3<tm1Flv> PMID:16546100; Nlrp3<tm1Vmd>/Nlrp3<tm1Vmd> PMID:22002608
- Nod2 (nucleotide-binding oligomerization domain containing 2): Nod2<tm1Pmu>/Nod2<tm1Pmu> PMID:14560001; Nod2<tm1Flv>/Nod2<tm1Flv> PMID:15692051
- Mapkapk2 (MAP kinase-activated protein kinase 2): Mapkapk2<tm1Mgl>/Mapkapk2<tm1Mgl> PMID:10559880
- F3 (coagulation factor III, tissue factor): F3<tm1.1Dwr>/F3<tm1.1Dwr> PMID:15215187
- Peli1 (pellino 1): Peli1<tm1Tigm>/Peli1<tm1Tigm> PMID:19734906
- F2rl1 (F2R like trypsin receptor 1): F2rl1<tm1Bpd>/F2rl1<tm1Bpd> PMID:14576054
- Clic4 (chloride intracellular channel 4): Clic4<tm1.1Aidi>/Clic4<tm1.1Aidi> PMID:21469130
- Serpine1 (serine (or cysteine) peptidase inhibitor, clade E, member 1): Serpine1<tm1.1Vlp>/Serpine1<tm1.1Vlp> PMID:25799354; Serpine1<tm1Mlg>/Serpine1<tm1Mlg> PMID:25799354
- Mmp25 (matrix metallopeptidase 25): Mmp25<Gt(IST14198E10)Tigm>/Mmp25<Gt(IST14198E10)Tigm> PMID:27259858
- Sod3 (superoxide dismutase 3, extracellular): Sod3<tm1Svp>/Sod3<tm1Svp> PMID:25085920
- Lacc1 (laccase domain containing 1): Lacc1<em1Arkr>/Lacc1<em1Arkr> PMID:27478939; Lacc1<em2Arkr>/Lacc1<em2Arkr> PMID:27478939
- Ptgs2 (prostaglandin-endoperoxide synthase 2): Ptgs2<tm1Unc>/Ptgs2<tm1Unc> PMID:11832369
- C9 (complement component 9): C9<em1Sjlg>/C9<em1Sjlg> PMID:27444648
- Mif (macrophage migration inhibitory factor (glycosylation-inhibiting factor)): Mif<tm1Dvd>/Mif<tm1Dvd> PMID:9892616
- Enpp2 (ectonucleotide pyrophosphatase/phosphodiesterase 2): Enpp2<tm1Lex>/Enpp2<+>
- Ccr5 (C-C motif chemokine receptor 5): Ccr5<tm1Brv>/Ccr5<tm1Brv> PMID:9558111
- Il33 (interleukin 33): Il33<tm1Snak>/Il33<tm1Snak> PMID:20937871
- Apba3 (amyloid beta precursor protein binding family A member 3): Apba3<tm1.2Ski>/Apba3<tm1.2Ski> PMID:21778228
- Cd14 (CD14 antigen): Cd14<tm1Frm>/Cd14<tm1Frm> PMID:15895089; Cd14<hdl>/Cd14<hdl> PMID:15895089; Cd14<tm1Smg>/Cd14<tm1Smg> PMID:8612135
- Tnf (tumor necrosis factor): Tnf<tm1Ljo>/Tnf<tm1Ljo> PMID:15664162; Tnf<tm1Gkl>/Tnf<tm1Gkl> PMID:15664162; Tnf<tm1Jods>/Tnf<tm1Jods> PMID:11672536; 5 more
- Ccr4 (C-C motif chemokine receptor 4): Ccr4<tm1Pwr>/Ccr4<tm1Pwr> PMID:10811868
- Nmi (N-myc (and STAT) interactor): Nmi<em1Hhl>/Nmi<em1Hhl> PMID:29038465
- Nr1h3 (nuclear receptor subfamily 1, group H, member 3): Nr1h3<tm1Wexi>/Nr1h3<tm1Wexi> PMID:19717840
- Ifi204 (interferon activated gene 204): Ifi204<tm1.1Cjul>/Ifi204<tm1.1Cjul> PMID:29472103
- Icam1 (intercellular adhesion molecule 1): Icam1<tm1Bay>/Icam1<tm1Bay> PMID:12847222
- Acss2 (acyl-CoA synthetase short-chain family member 2): Acss2<em22Gpt>/Acss2<em22Gpt> PMID:38515158
- Il18 (interleukin 18): Il18<tm1Khe>/Il18<tm1Khe> PMID:10816504
- Il13ra2 (interleukin 13 receptor, alpha 2): Il13ra2<tm1Gru>/Il13ra2<tm1Gru> PMID:12642602
- Bid (BH3 interacting domain death agonist): Bid<tm1Sjk>/Bid<tm1Sjk> PMID:17101783
- Lta (lymphotoxin A): Lta/Tnf<tm1Fda>/Lta/Tnf<tm1Fda> PMID:9130661; Lta/Tnf<tm1Fda>/Lta<+> PMID:9130661
- Gm41610 (predicted gene, 41610): Gm41610<em1Scrp>/Gm41610<em1Scrp> PMID:33568531
- Ube2n (ubiquitin-conjugating enzyme E2N): Ube2n<Gt(OST374154)Lex>/Ube2n<+> PMID:17404240
- Ifi35 (interferon-induced protein 35): Ifi35<em1Hhl>/Ifi35<em1Hhl> PMID:29038465
- Ticam1 (TIR domain containing adaptor molecule 1): Ticam1<Lps2>/Ticam1<Lps2> PMID:12872135; Ticam1<tm1Aki>/Ticam1<tm1Aki> PMID:12855817
- Pycard (PYD and CARD domain containing): Pycard<tm1Tno>/Pycard<tm1Tno> PMID:15507117; Pycard<tm1Flv>/Pycard<tm1Flv> PMID:16546100; Pycard<tm1Vmd>/Pycard<tm1Vmd> PMID:22002608
- Hmgxb4 (HMG box domain containing 4): Hmgxb4<tm1.2Zhji>/Hmgxb4<tm1.2Zhji> PMID:33563757
- Terf2ip (telomeric repeat binding factor 2, interacting protein): Terf2ip<Gt(XD108)Byg>/Terf2ip<+> PMID:20622870
- Gca (grancalcin): Gca<tm1Roes>/Gca<tm1Roes> PMID:12529388
- F2 (coagulation factor II): F2<tm2Jld>/F2<+> PMID:21436072
- Cd209b (CD209b antigen): Cd209b<tm1Anjm>/Cd209b<tm1Anjm> PMID:20130211
- Tnfrsf1a (tumor necrosis factor receptor superfamily, member 1a): Tnfrsf1a<tm1Imx>/Tnfrsf1a<tm1Imx> PMID:9551933; Tnfrsf1a<tm2.1Rsie>/Tnfrsf1a<tm2.1Rsie> PMID:20457915; Tnfrsf1a<tm1Rsie>/Tnfrsf1a<tm1Rsie> PMID:20457915; 1 more
- Cebpb (CCAAT/enhancer binding protein beta): Cebpb<tm1Aki>/Cebpb<tm1Aki> PMID:17911624
- Cckbr (cholecystokinin B receptor): Cckbr<tm1Tom>/Cckbr<tm1Tom> PMID:16857893
- Casp4 (caspase 4, apoptosis-related cysteine peptidase): Casp4<tm1Yuan>/Casp4<tm1Yuan> PMID:9491891; Casp4<tm1.1Vmd>/Casp4<tm1.1Vmd> PMID:22002608
- Parp1 (poly (ADP-ribose) polymerase family, member 1): Parp1<tm2Zqw>/Parp1<tm2Zqw> PMID:15489954
- S100a9 (S100 calcium binding protein A9 (calgranulin B)): S100a9<tm1Nck>/S100a9<tm1Nck> PMID:17767165
- Sh3yl1 (Sh3 domain YSC-like 1): Sh3yl1<tm1Syb>/Sh3yl1<tm1Syb> PMID:33086058
- Trpv1 (transient receptor potential cation channel, subfamily V, member 1): Trpv1<tm1Jul>/Trpv1<tm1Jul> PMID:15763167
- Nos2 (nitric oxide synthase 2, inducible): Nos2<tm1Liew>/Nos2<tm1Liew> PMID:7539113; Nos2<tm1Mrl>/Nos2<tm1Mrl> PMID:7538909
- S1pr3 (sphingosine-1-phosphate receptor 3): S1pr3<tm1Jch>/S1pr3<tm1Jch> PMID:18305483
- Nfkbib (nuclear factor of kappa light polypeptide gene enhancer in B cells inhibitor, beta): Nfkbib<tm1Bal>/Nfkbib<tm1Bal> PMID:20740013
- Map3k8 (mitogen-activated protein kinase kinase kinase 8): Map3k8<tm1Pnt>/Map3k8<tm1Pnt> PMID:11163183
- Ikbkg (inhibitor of kappaB kinase gamma): Ikbkg<tm1Dwb>/Ikbkg<tm1Dwb> PMID:18490708
- Litaf (LPS-induced TN factor): Litaf<tm1Samr>/Litaf<tm1Samr> PMID:16954198
- Cav1 (caveolin 1, caveolae protein): Cav1<tm1Mls>/Cav1<tm1Mls> PMID:16982927
- Nlrp10 (NLR family, pyrin domain containing 10): Nlrp10<tm1Seis>/Nlrp10<tm1Seis> PMID:22538615
- Nox4 (NADPH oxidase 4): Nox4<tm1Syb>/Nox4<tm1Syb> PMID:33086058
- Ifngr1 (interferon gamma receptor 1): Ifngr1<tm1Agt>/Ifngr1<tm1Agt> PMID:8163930
- Sphk1 (sphingosine kinase 1): Sphk1<tm1Rlp>/Sphk1<tm1Rlp> PMID:18305483
- Tgm2 (transglutaminase 2, C polypeptide): Tgm2<tm1Gml>/Tgm2<tm1Gml> PMID:18250473
- Cxcl5 (C-X-C motif chemokine ligand 5): Cxcl5<tm1Gscw>/Cxcl5<tm1Gscw> PMID:20643340
- Ms4a6d (membrane-spanning 4-domains, subfamily A, member 6D): Ms4a6d<em1Cya>/Ms4a6d<em1Cya> PMID:37429063; Ms4a6d<em1Ywch>/Ms4a6d<em1Ywch> PMID:37429063; Ms4a6d<em2Ywch>/Ms4a6d<em2Ywch> PMID:37429063
- Apcs (amyloid P component, serum): Apcs<tm1Smae>/Apcs<tm1Smae> PMID:11485329
- Bdkrb1 (bradykinin receptor, beta 1): Bdkrb1<tm1Bdr>/Bdkrb1<tm1Bdr> PMID:16497152
- Birc3 (baculoviral IAP repeat-containing 3): Birc3<tm1Rgk>/Birc3<tm1Rgk> PMID:16382159
- Nsmaf (neutral sphingomyelinase (N-SMase) activation associated factor): Nsmaf<tm1Mkr>/Nsmaf<tm1Mkr> PMID:14985352
- Zdhhc11 (zinc finger, DHHC domain containing 11): Zdhhc11<tm1.1(KOMP)Vlcg>/Zdhhc11<tm1.1(KOMP)Vlcg> PMID:34490261
- F2r (coagulation factor II thrombin receptor): F2r<tm1Pago>/F2r<tm1Pago> PMID:18305483
- Akip1 (A kinase interacting protein 1): Akip1<em1Cya>/Akip1<em1Cya> PMID:35474062
- Irak4 (interleukin-1 receptor-associated kinase 4): Irak4<tm1Yeh>/Irak4<tm1Yeh> PMID:11923871; Irak4<tm1Aki>/Irak4<tm1Aki> PMID:17485511; Irak4<tm2Aki>/Irak4<tm2Aki> PMID:17485511; 1 more

Identifier: MP:0008734
Synonyms: decreased sensitivity to endotoxic shock; decreased sensitivity to endotoxin shock; increased resistance to endotoxin shock
Parent terms: is a decreased acute inflammation
